Set: Dystrophic epidermolysis bullosa
Species: Homo sapiens
Database: Enrichr library Rare Diseases GeneRIF Gene Lists
Set type: genes associated with a disease
Resource: https://www.ncbi.nlm.nih.gov/gene/about-generif

Genes (32):
BMP1, CDKN2A, CFI, COCH, COL16A1, COL1A1, COL1A2, COL3A1, COL4A5, COL7A1, CXCL8, FERMT1, FLG, FN1, G0S2, HMGB1, IGFBP3, IL31, ITGB1, ITGB4, LAMA3, LAMB3, LDLR, MIR29A, MMP1,
MMP9, PLOD3, RPS27A, SLCO1B3, TGFB1, TGM2, TP53
